Organism: Homo sapiens
Source: ChEA3 tissue library, other lower GI
Content: genes co-expressed with the factor in samples of this tissue

Co-expressed genes (300):
ITGA2B, NDE1P2, FRMPD2B, ARHGAP42P5, EFNA4, ATP5F1D, OCEL1, KLK13, AL049758.2, RP11-64K12.1, TRPM2, RAC3, ACYP1, RBM17P4, KB-1562D12.2, RP11-373E16.1, NF1P5, ZCRB1, PMFBP1, CIAO3, PPM1N, PKMYT1, RP13-228J13.5, DCXR, BCKDK,
TXNDC17, SLC13A5, UBE2S, BLOC1S1, TMSB10, KRTCAP2, ZP3, MRPS26, NME4, EIF3J, IPO7P2, PHYHD1, KNOP1, MED15P9, RP11-531F16.3, DNAJC2, HMOX2, MRPL52, SPATS2, TEDC1, EIF3CL, C19orf53, CTC-260F20.3, CTRC, GADD45GIP1,
PSMG3, FAM133DP, CLPTM1L, CIMIP2A, MRPL41, EIF2S2, EMX2, U47924.6, CLEC19A, NDUFV3, RMND5B, SRRM1, UQCRQ, RP11-330L19.2, DTX2, RPS15, SGF29, TMEM91, PDAP1, BORCS8, NDUFS8, SYCE1L, RPL36, PI4KB, PPDPF,
MRPS15, RP11-170M17.2, MIPEPP1, DLX5, AL354828.2, TRAPPC5, PROCA1, RPS28, SDF2L1, ZDHHC12, STPG1, NDUFA12, VIM2P, ENO1P1, NDUFA2, SNRNP27, UBL5, XKR8, VPS28, CTD-2135J3.4, NHERF2, FAAP20, RP11-805F19.4, CRELD2, EIF4EBP3,
HNRNPM, MRPS21, RP3-454G6.2, RAB13, ATRIP, HMGN1P36, GFUS, MRPL53, BANF1, MRPS17, C19orf25, UROS, YDJC, NELFE, ATP5MF, APRT, DNMT1, NSRP1, DPM3, NDUFA3, TIMM10, COPE, ALG3, AC093106.4, ROMO1,
KRT18P11, BSCL2, GBP1P1, MIS18A, MIEN1, CCDC24, H2AX, RP4-539M6.19, CINP, PINX1, WDR93, SDR39U1, ANKRD18B, TMEM97, EMC6, CEBPZ, MECR, RNF8, MYL6B, COQ4, SNRPD3, CA5BP1, BCAT2, MIF, MESD,
PRDX3P2, IFI27, LRTOMT, BRD4, APOBEC3D, RPP21, SNRPB2, C2orf68, RP11-639F1.2, PHB1P15, DDT, CLBA1, TMEM143, LSM4, OXLD1, FTLP6, PIDD1, H4C3, ABCF1, PIAS4, COMMD4, TMA7, TGIF2P1, SYF2, TRIM46,
PQBP1, SPA17, TIPE1, PYCR3, TIMM44, RSRC1, ALG1L12P, RPS3AP24, FAM234A, RP11-315D16.2, TIMM8B, NRDE2, C8orf82, ETV2, OTUB1, PHPT1, RPS7P15, MEAF6, ACTL10, MEA1, CSKMT, MVK, PEX10, METTL5, UQCC2,
TOMM40, RBMX2P3, EMC3, DNAJC19, NMT2, SNF8, SLC25A11, WBP4, ANAPC15, RALY, RFC2, RP11-449H3.3, ARHGEF39, MRPL1, RCCD1, SLC19A1, U2AF1L4, SNRPD1, POLR2L, BASP1P1, CIAO2B, TBCA, PHLDA3, NAA38, HSD17B10,
TMEM258, RP5-961K14.2, SYAP1, NME2, DYRK1B, NME3, PET100, RP11-382D8.5, BOLA2B, NDUFB9, UQCR11, PTRH2, RAD9A, CCDC190, EIF5B, COX5B, LLNLF-187D8.1, EDF1, ATAD3A, SPAG4, POLR2I, MRPL12, PAFAH1B3, COX17, RSBN1L,
CNGA4, TMEM17, HEPACAM, TSPO, DNAH9, TRAPPC4, CD320, DDX10, H2BC26, RPS2P7, SNUPN, AP5S1, SPOUT1, HPCA, SMIM22, DRG1, NDUFB8, COX7C, KLB, SURF6, TIMM17B, STUB1, ZNF567, SMG9, ANAPC16,
NDUFV2, SLC75A1, NDUFS5, RUVBL2, CHAF1B, TECR, THOC6, ATP5ME, RP11-33O4.2, PCBD1, H3-3A, GTF3C6, NMRAL1, RFXANK, SELENOS, AIRIM, C1orf35, ELOB, MOB3A, PRR7, AKT1S1, MAP2K7, C21orf58, TRAPPC6A, MZT2A

Transcription factor: MIXL1 (Mix paired-like homeobox)
